Organism: Homo sapiens
Source: Enrichr library HMDB Metabolites
Set type: enzymes and proteins linked to a metabolite
Resource: http://www.hmdb.ca/downloads

Genes (18):
PRMT3, UGT1A1, UGT1A10, UGT1A3, UGT1A4, UGT1A5, UGT1A6, UGT1A7, UGT1A8, UGT1A9, UGT2A1, UGT2A3, UGT2B10, UGT2B11, UGT2B15, UGT2B17, UGT2B28, UGT2B4

Set: 2-Methoxyestradiol (HMDB00405)
